Gene list: WDHD1 human tf ARCHS4 coexpression
Species: Homo sapiens
Database: Enrichr library ARCHS4 TFs Coexp
Set type: genes whose expression correlates most with the named gene across public RNA-seq samples
Resource: http://amp.pharm.mssm.edu/archs4

Genes (299):
AASS, ABCE1, ABHD12B, ADH5, AHCY, ANAPC1, ANLN, APELA, APEX1, ARHGAP11A, ARHGAP19, ASPM, ATAD5, ATIC, AURKB, BARD1, BCAT1, BCCIP, BIRC5, BLM, BNIP3P17, BRCA1, BRCA2, BUB1, BUB1B,
C13orf42, C18orf54, CBX3, CCNA2, CCNB1, CCNB2, CCT2, CCT3, CCT4, CCT5, CCT6A, CCT7, CCT8, CDC123, CDC20, CDC25A, CDC6, CDC7, CDCA2, CDCA4, CDCA5, CDCA7L, CDK1, CEBPZ, CENPE,
CENPN, CENPO, CENPU, CHAF1A, CHEK1, CIP2A, CKAP5, CKS1B, CLSPN, CPSF3, CRIPTO, CSE1L, CTNNAL1, CTPS1, CYP2S1, DCAF13, DCP2, DDIAS, DDX18, DDX21, DDX46, DEK, DEPDC1, DEPDC1B, DESI2,
DHFR, DHX15, DHX33, DIAPH3, DKC1, DLGAP5, DNA2, DNMT3B, DPPA4, DSCC1, DTL, ECT2, EIF1AX, EPRS1, ERCC6L, ESRP1, EXO1, EXOSC9, FANCI, FANCL, FEN1, FZD7, G3BP1, GART, GINS1,
GINS2, GMNN, GMPS, H2AZ1, HAT1, HAUS6, HEATR1, HELLS, HHLA1, HJURP, HMGB3, HMMR, HNRNPA1, HNRNPA2B1, HNRNPAB, HNRNPC, HNRNPD, HNRNPF, HNRNPR, HSP90AB1, HSPA9, HSPD1, IARS1, IGF2BP1, IGF2BP3,
ILF2, IPO5, IPO7, JPT2, KDM1A, KIF11, KIF14, KIF15, KIF20A, KIF20B, KIF23, KIF2C, KIF4A, KNTC1, KPNB1, L1TD1, LARS1, LDHB, LIN28A, MAD2L1, MAD2L2, MASTL, MCM10, MCM2, MCM3,
MCM4, MCM6, MCM7, MCM8, MELK, METAP1, MGME1, MIS18A, MSH6, MTA3, MTHFD1, MTHFD2, MYBL2, MYH10, NAA50, NAE1, NANOG, NASP, NCAPD2, NCAPG, NCAPG2, NCAPH, NDC1, NDC80, NEMP1,
NOLC1, NONO, NPM1, NR6A1, NUCKS1, NUDT21, NUP155, NUP205, NUSAP1, OIP5, ORC1, PA2G4, PAICS, PARP1, PARPBP, PAWR, PCNA, PHC1, PHGDH, PLK4, POC1A, PODXL, POLA1, POLE2, POLQ,
POLR3G, POU5F1, PPAT, PPIL1, PRDM14, PRDX1, PRIM1, PRKDC, PRPF40A, PSAT1, PSIP1, PSMA4, PTGES3, PUS7, QSER1, RAD51AP1, RAD54B, RAD54L, RAN, RARS1, RBBP8, RBPMS2, RCC2, REST, RFC3,
RFC4, RFWD3, RIF1, RMI2, RNASEH2A, RP11-240B13.2, RPSA, RRAS2, RRM1, RRM2, RRP1B, SAE1, SALL2, SALL4, SEPHS1, SERBP1, SET, SF3A3, SGO1, SINHCAF, SKA3, SLC16A1, SLC39A10, SLC7A3, SMARCC1,
SMC2, SMC3, SMC4, SPAG5, SPDL1, SRPK1, SRSF1, SRSF10, SRSF7, SSB, SSRP1, STIL, SUPT16H, SYNCRIP, SYT6, TARS1, TCP1, TERF1, TET1, TICRR, TIMCC, TIMELESS, TMEM97, TMPO, TPX2,
TRIM71, TSR1, TTK, TUBB, UBE2T, UGP2, UNG, USP1, USP28, USP44, VRK1, VRTN, WDR43, WDR75, XPO1, XPO5, XRCC5, XRCC6, ZFP42, ZGRF1, ZNF729, ZNF732, ZWILCH, ZWINT
